# thoracic disease

Organism: Homo sapiens
Source: Rat Genome Database disease ontology annotations
Further genes annotated only to more specific terms: 10485
Evidence codes: EXP inferred from experiment

A disease of anatomical entity that is located in the thoracic cavity.

Genes annotated directly (3):
- IFT80 (intraflagellar transport 80): EXP from CTD PMID:17468754
- ATRX (ATRX chromatin remodeler): EXP from CTD PMID:19291773
- ILK (integrin linked kinase): EXP from CTD PMID:23045294

Identifier: DOID:0060118
Synonyms: thoracic diseases
Parent terms: is a disease of anatomical entity
Child terms with annotated genes: pericardium disease (11); heart disease (2876); respiratory system disease (8099); Mediastinal Diseases (2); Thoracic Neoplasms (8865)
